Organism: Sus scrofa
Source: Gene Ontology annotations
Aspect: biological process
Evidence codes: IBA biological aspect of ancestor; IEA electronic annotation; ISS sequence or structural similarity

Genes annotated directly (2):
- MARCHF5 (membrane associated ring-CH-type finger 5): involved in, IBA; IEA
- STAT2 (signal transducer and activator of transcription 2): involved in, ISS; IEA

Further genes annotated to more specific terms (13):
RALBP1, RALA, SPIRE1, MFF, MCU, MUL1, BNIP3, PINK1, FGD4, PGAM5, VPS35, MIEF2, MIEF1

GO term: regulation of mitochondrial fission
Any process that modulates the rate, frequency or extent of mitochondrial fission. Mitochondrial fission is the division of a mitochondrion within a cell to form two or more separate mitochondrial compartments.
Identifier: GO:0090140
Synonyms: regulation of mitochondrial division
Parent terms: is a regulation of mitochondrion organization; is a regulation of anatomical structure morphogenesis
Regulates: regulates mitochondrial fission
Child terms with annotated genes: positive regulation of mitochondrial fission (14); negative regulation of mitochondrial fission (1)
